Organism: Rattus norvegicus
Source: miRDB v6.0
Method: targets predicted by MirTarget, scored from 50 to 100; a score above 80 is most likely real

Predicted targets, score 80 to 90 (23):
Best3, Ackr2, Tmem186, Igsf11, Slc7a7, Acvr1b, Prickle2, Phyhip, Fdft1, Pramef27, Fam168a, Fndc5, Ptger2, Arl8b, Akr1c8, Mogat2, Cdpf1, Pfn2, Mtmr4, Bdkrb2, Dgkz, Cnot3, Thra

Predicted targets, score 90 to 100 (2):
Igsf5 Nsg1

microRNA: rno-miR-347
